Organism: Homo sapiens
Source: Enrichr library Jensen COMPARTMENTS
Set type: proteins located in a subcellular compartment
Resource: http://compartments.jensenlab.org/

Genes (18):
CCDC97, HTATSF1, PHF5A, RBMX2, SF3A1, SF3A2, SF3B1, SF3B2, SF3B6, SNRPA1, SNRPB, SNRPB2, SNRPD1, SNRPD2, SNRPD3, SNRPE, SNRPG, SNRPN

Gene set: U2 snRNP
